# PMC7904922 F6

Organism: Homo sapiens
Source: Enrichr library PFOCR Pathways 2023
Set type: genes read from a pathway figure of a published paper
Resource: https://pfocr.wikipathways.org/

Genes (9):
GAPDH, GAPDH-PS15, GLS, GOT1, GOT2, GSR, MAL, MDH1, ME1

Study: PMC7904922
